Organism: Caenorhabditis elegans
Source: WormEnrichr library GO Biological Process AutoRIF Predicted zscore
Set type: genes predicted for the term from their co-expression with genes already linked to it

Genes (200):
afd-1, agr-1, ajm-1, alg-1, apb-1, apl-1, aqp-2, arrd-25, arrd-4, asd-2, atf-2, atf-6, atgp-1, attf-4, B0286.1, B0353.1, bam-2, bed-2, bicd-1, C02B10.3, C05A9.2, C05D9.7, C05E11.3, C11E4.6, C16H3.3,
C17H11.6, C35E7.4, cdh-9, ced-11, ceh-20, ceh-34, ceh-48, ceh-6, cey-1, cfz-2, chd-7, chts-1, clc-6, clc-7, col-121, cst-1, cutl-28, cwn-1, cwn-2, daf-19, ddr-1, ddr-2, dep-1, dex-1, dgn-1,
dlg-1, dpy-17, dpy-27, dsh-1, dyf-7, ebax-1, EEED8.2, efn-2, egl-30, elt-3, elt-6, ensh-1, eva-1, exc-9, eya-1, F10G8.8, F11D5.1, F14B4.1, F20C5.6, F33E2.5, F33G12.6, F35D2.3, F38B6.6, F43B10.1, F46H5.4,
F47G4.4, F52G3.1, F53B3.5, F54E4.3, F57A8.1, F57G12.1, F58H1.5, F59C12.3, faxc-1, flcn-1, frm-2, ftt-2, gei-13, gldi-4, gogo-1, grdn-1, hbl-1, his-71, hlb-1, hst-3.2, ifa-3, igcm-1, igcm-3, ina-1, inso-1,
inx-5, jmjd-3.1, K01A2.5, K09F5.6, kal-1, klc-2, ldb-1, let-526, lgl-1, lin-17, lin-39, lrch-1, lron-11, ltd-1, M03D4.4, mab-20, madd-2, magu-2, magu-3, magu-4, marc-4, mec-8, mig-10, mig-15, miz-1,
mps-2, nab-1, ncam-1, ncx-3, nhr-25, nlr-1, nsy-4, osg-1, pat-9, pha-4, plx-2, pptr-1, prkl-1, pros-1, ptp-3, ptrn-1, pxd-1, R03H10.2, rabr-1, rgl-1, rhgf-2, rig-1, rsf-1, sax-3, sdn-1,
set-19, shn-1, skr-21, smp-1, somi-1, spc-1, sup-12, sup-37, syd-2, syd-9, syg-2, sym-2, T09B4.5, T13C2.3, T14B1.1, T19C3.4, T19C4.1, tag-196, tag-273, tag-278, tbx-2, tlp-1, tmc-2, toca-1, tsp-17,
ttbk-7, ttx-1, ttyh-1, unc-112, unc-115, unc-120, unc-44, unc-5, unc-6, unc-70, unc-83, unc-97, vab-23, vab-3, vab-9, W03G11.4, W04A8.4, W06H8.6, wrk-1, Y119C1B.10, Y64G10A.7, Y67D8C.9, zag-1, zig-10, ZK287.1

Gene list: mesodermal cell migration (GO:0008078)
